Gene set: Neuroendocrine tumor of stomach ORPHA:100075
Species: Homo sapiens
Database: Enrichr library Orphanet Augmented 2021
Set type: genes associated with a disease
Resource: http://www.orphadata.org/

Genes (102):
MSH2 FANCM CHD1 MTF2 BDP1 FUBP1 HNRNPU SMC3 U2SURP SASS6 ZC3H13 MED1 RIF1 SGO2 SMARCC1 TOP2B TPR PHIP CTR9 SMC1A CCAR1 PSIP1 HAUS6 ZNF280C NEDD1
DEK ESF1 TGS1 DNMT1 CLSPN UPF3B FBXO5 BPTF SIN3A STAG2 TAF3 RBM41 PBRM1 BLM DDX46 CWC22 CCDC18 NUCLEOLIN SBNO1 RBMX CTCF ATRX SDAD1 BAZ1B RAD21
PPP1R12A ABCF1 RIOK1 KIF2A NONO TCERG1 PPIG MCM3 PRPF40A DBF4 OBI1 PARP1 CEP135 SMC2 PRRC2C THOC2 DAXX ANP32E CWC27 XRCC5 RFC1 CENPE DDX10 CASP8AP2 SENP1
KIF20B THRAP3 DKC1 CEBPZ PMS1 NOP58 EIF3A SUPT16H ATAD5 HMGXB4 CKAP2 RPAP3 ARID2 RSF1 BCLAF1 PHF6 HDAC2 NOL8 USP1 SMC4 PRPF38B MIS18BP1 NAP1L1 SMARCA5 HNRNPA2B1
TTF1 HNRNPR
